Organism: Sus scrofa
Source: Gene Ontology annotations
Aspect: biological process
Evidence codes: IEA electronic annotation

Genes annotated directly (1):
- BCO2 (beta-carotene oxygenase 2): involved in, IEA

Further genes annotated to more specific terms (1):
RPE65

GO term: carotenoid metabolic process
The chemical reactions and pathways involving carotenoids, tetraterpenoid compounds in which two units of 4 isoprenoid residues joined head-to-tail are themselves joined tail-to-tail.
Identifier: GO:0016116
Synonyms: carotenoid metabolism
Parent terms: is a terpenoid metabolic process
Child terms with annotated genes: carotenoid biosynthetic process (1); carotenoid catabolic process (1); xanthophyll metabolic process (2)
